Organism: Homo sapiens
Source: Enrichr library Rare Diseases AutoRIF ARCHS4 Predictions
Set type: genes associated with a disease
Resource: https://amp.pharm.mssm.edu/geneshot/

Genes (200):
MLLT3 CMTM5 C5AR2 RP11-111M22.2 AC000367.1 PLA2G12A SHOX FOXP1 LRRC69 PRKAR2B SLC60A2P1 HINFP LRRC36 NABP1 SPATA17 ARHGEF26 NEK8 CNNM2 MIXL1 RP11-93O17.2 SLC25A45 DDX11L9 CACNA1D PCDHB1 PLD5
MAP3K7CL SLITRK2 WHAMMP3 WHAMMP2 LYRM1 RP11-38O23.4 SCD5 PGBD4 DPP6 ATAD3C RP11-260N14.1 AC006509.7 SPX SLITRK4 LYPD4 Z97634.3 RENBP MPIG6B PTCRA PPARA SAG RAB12 NEUROD2 CADM1 PTP4A2P2
RP11-307A17.2 NIFKP4 TNFSF13B PLAG1 B3GAT2 NEDD4L CAVIN2 FAXDC2 TREML1 P2RY12 MARVELD2 SLC9A4 RP5-928E24.4 C8orf34 RPS6KA6 GP9 RP11-179A10.2 RP11-354K4.1 HEPACAM DDX11L10 KLLN BTBD7P1 BPNT1 PF4 DIS3L
RGS12 ELOVL7 GPR82 GTF2IP13 VRK3 MYO15A BTN3A2 GBP1P1 INSYN1 SRGAP1 GP6 LIPH ASPA SELP SUZ12P1 TBC1D7 TLR5 NTNG1 TFAP4 PAQR7 KCNJ15 RGS18 RUFY1 ANKS1B MOGAT3
NCAN GANC RNF122 RPS6P20 SPATA4 SCGB1C2 OR2B6 AP4S1 TTC7B CRB1 MAGI2 SNTG1 RHD ZBTB8B ZNF26 C3orf70 PTGR3 OLA1P3 AKAP19 QKI SCRG1 POU3F3 SLITRK5 RILPL1 HTATSF1P1
RP11-578F21.9 TMEM91 TUBB1 C12orf76 NEDD9 OR2B2 RSKR MARCHF2 RFTN2 ACRBP PPP5D1P PF4V1 KCNJ2 ZC3H8 RP11-334E6.2 LMOD3 CHST5 CTD-2521M24.4 VEPH1 ZNF414 RP11-628J14.1 PTGIR RP11-154D6.2 CXCR2P1 MARCKSL1P2
KCNJ3 RP11-229P13.2 PPBPP2 RP11-24B13.2 RP11-292B8.2 CCDC13 ZNF557 CNR2 SDC3 CDKL1 PDZD7 ALG14 RP11-113I24.1 CABP5 PLEKHA3 RP3-499B10.3 FAM124A CEP43 MFAP3L CEP41 BEND2 LINC02898 MTHFD2P1 APOOL GP1BA
WIPF3 CD226 COL20A1 TMEM40 HNRNPA1P54 FRMD3 ZNF185 ZBTB20 NUBPL RP11-358L22.2 LPIN3 RPSAP48 GMFB BCAN LUZP2 PPBP RP11-1180F24.1 ZNF688 CCDC175 ZNG1C RP11-484L7.1 AQP10 RP11-153M7.3 LPO GPM6A

Gene set: Multiple synostoses syndrome 1
